Organism: Homo sapiens
Source: miEAA, NPInter mature

microRNAs (13):
- hsa-miR-301b-3p
- hsa-miR-4295
- hsa-miR-339-5p
- hsa-miR-490-3p
- hsa-miR-155-3p
- hsa-miR-133b
- hsa-miR-143-3p
- hsa-miR-454-3p
- hsa-miR-130b-3p
- hsa-miR-331-3p
- hsa-miR-301a-3p
- hsa-miR-3666
- hsa-miR-130a-3p

microRNA set: HLA-DPA1
